PD082464
Homo sapiens, Probes & Drugs

Targets (4):
- KDR (kinase insert domain receptor): biochemical pActivity 6.43
- AURKA (aurora kinase A): biochemical pActivity 6.23
- FLT3 (fms related receptor tyrosine kinase 3): biochemical pActivity 7.77
- FLT1 (fms related receptor tyrosine kinase 1): biochemical pActivity 6.43
